Compound: PD015424
Species: Homo sapiens
Database: Probes & Drugs

Targets (11):
- ADORA1 (adenosine A1 receptor): biochemical pActivity 5.35; cellular pActivity 5.82
- ADORA2A (adenosine A2a receptor): biochemical pActivity 5.03
- ADORA2B (adenosine A2b receptor): biochemical pActivity 5.26; cellular pActivity 5.3
- ADORA3 (adenosine A3 receptor): cellular pActivity 5.1
- ALDH1A1 (aldehyde dehydrogenase 1 family member A1): biochemical pActivity 4.6
- GLA (galactosidase alpha): biochemical pActivity 4.47
- HPGD (15-hydroxyprostaglandin dehydrogenase): biochemical pActivity 4.9
- HSD17B10 (hydroxysteroid 17-beta dehydrogenase 10): biochemical pActivity 5.4
- IMPA1 (inositol monophosphatase 1): biochemical pActivity 5.0
- KDM4E (lysine demethylase 4E): biochemical pActivity 4.9
- NFKB1 (nuclear factor kappa B subunit 1): biochemical pActivity 6.85
